# cerebellar granule cell

Organism: Danio rerio
Source: FishEnrichr library Phenotype GeneRIF
Set type: genes linked to the term through PubMed papers that mention both

Genes (9):
- tnpo2a (transportin 2a)
- col4a5 (collagen type IV alpha 5 chain)
- ca8 (carbonic anhydrase 8 (inactive))
- gli (gli)
- klf8 (KLF transcription factor 8)
- tp53 (tumor protein p53)
- col4a6 (collagen, type IV, alpha 6)
- 192346
- met (MET proto-oncogene, receptor tyrosine kinase)
